Organism: Mus musculus
Source: Enrichr library MGI Mammalian Phenotype Level 4 2024
Set type: genes associated with a phenotype
Resource: http://www.informatics.jax.org/

Genes (12):
Shb, Tbx6, Qki, Phex, Fgfr1, Dync2li1, THUMPD3-AS1, Ror2, Hacd2, Lmx1a, Axin2, T

Gene list: Abnormal Tail Development MP:0006281
